Organism: Nakaseomyces glabratus CBS 138
Source: Gene Ontology annotations
Aspect: molecular function
Evidence codes: IEA electronic annotation

Genes annotated directly (1):
- CAGL0H06963g: enables, IEA

GO term: asparagine synthase (glutamine-hydrolyzing) activity
Catalysis of the reaction: ATP + L-aspartate + L-glutamine = AMP + diphosphate + L-asparagine + L-glutamate.
Identifier: GO:0004066
Parent terms: is a carbon-nitrogen ligase activity, with glutamine as amido-N-donor
